Gene list: PMC6547541-13059 2019 1713 MOESM2 ESM.xlsx-Eig DN-Unnamed 19
Species: Homo sapiens
Database: Enrichr library Rummagene signatures
Study: PMC6547541
Set type: gene sets mined from supplementary tables of open-access papers
Resource: https://rummagene.com/

Labelled down (314):
SEL1L3, TBC1D16, UBD, TCIM, CILK1, GNG2, GPRIN2, CXCL2, RHOD, CD24, GALNT6, EIF4G1, TRPM4, CEBPD, ATP8B1, POLD1, SAMHD1, MUC1, KCNQ1, RAF1, CAMK1D, RAB11FIP4, SECTM1, TC2N, H6PD,
CHRFAM7A, MYO1C, CRY2, NFE2L3, POLE4, LRRK1, GSTA5, KCNK15, CBX4, DIAPH1, EGFR, OSMR, SMAGP, CCN1, CYBA, EPHA1, CHMP4C, LMO4, CDK9, VWA2, NFATC1, FMO5, NME2P1, MICALL1, PTPN14,
PPARD, NHSL3, FGFRL1, SGK1, TPD52L1, PALM3, LGALS2, IL27RA, TRABD, SAV1, CHRNA7, PSTPIP2, ZNF710, NINJ1, CBLC, NRG4, NME1-NME2, SLC9A1, CFB, RIMS3, KLF6, SMARCD1, MLEC, TRIM31, GJB1,
SULT1A4, REEP6, HCFC1, HAMP, PYGL, FOSL2, EDN1, BAP1, DECR2, TNFRSF10D, OTX1, TCIRG1, USP54, MGAT5, ENC1, GFUS, DUSP22, EPHB4, RPS6KB2, PSMB10, TRIM45, PHYHD1, DNASE1, ITGA6, EIF2AK3,
SLC19A1, TNNI2, ERBB3, TMEM97, PRKCSH, TNFRSF10B, HMGA1, GULP1, TRAF7, CDC6, RTN4R, SP110, MPST, RHOU, TTC7A, RIPK3, SMARCD2, SIPA1, IGSF9, TSKU, CAMKK2, MERTK, TMPRSS2, CTDSP1, TP53I11,
CXCL1, PLA2G1B, PIEZO1, TJP1, LNX2, PRR15, IDE, PPRC1, PDP1, ZYX, PBLD, FRMD8P1, BBC3, MICB, NME2, YDJC, CEBPA, GDF15, ITPRID2, TANC1, C3, CXCL3, ITGB6, KLF4, SLC25A15,
OVOL1, GATC, IQGAP2, FZD5, SPTBN5, SLC22A23, SPRY1, CCNE1, POU2AF1, RELB, MGLL, FA2H, DAZAP1, TCF3, GPC1, HES6, RRAD, FOXC1, WWC1, SULT1A2, IL15RA, PROX1, TM4SF1, TK1, MICA,
FDXR, SMPDL3B, NR5A2, CLCF1, RBPMS2, RNF144B, RAB27B, PMEL, TET3, OGFRL1, RASEF, ZFP36L1, HPD, LAMP3, DOCK5, PIP5K1B, SULT1A3, MAPK6, EHD4, TST, MTR, GYS1, SGSH, SMAD1, KANK2,
TMC7, FBXO25, CES3, DUSP16, SNX33, TNFRSF10A, GPRC5C, LRG1, MARVELD3, SEMA4G, PRSS16, YAP1, DLG3, UBA7, SLC26A9, EZH2, PRDM16, SRPK1, MACC1, EPN3, SHANK2, FRMD8, TCEA3, GSTA3, PLBD1,
OASL, SLC41A1, NGEF, DOK7, IL1R2, KIF1C, RASGRP3, LSR, TRAF4, SERPINA3, TNFRSF10C, ZNF704, LARGE1, RNASE1, LRRN1, RBM38, NPAS2, NOL6, EXOSC5, ZFHX3, TMEM102, ONECUT1, OTC, SLC16A7, CPM,
MET, ITPKA, RBPJ, HTR3A, LGR4, TLR3, GSTA2, GSTA1, CYP3A5, H1-0, LTF, PLA2G10, POLD4, E2F1, ZMIZ2, CDC42EP5, RETSAT, SKA3, SMO, CTSE, GPR160, TPBG, SLC25A37, HOMER3, SMAD6,
DAG1, CDH1, NEDD4, UBE2U, GPT, TPST2, VTN, PHETA1, OCLN, MYBBP1A, ZNF598, JUN, ZBTB16, ENTPD8, CC2D1A, SULT1A1, SERPINB1, NET1, NEDD4L, IRF5, SP100, CFI, F2RL1, GALNT7, PPM1J,
SPATA13, FBP1, NFKB2, TARBP2, LYN, OTUD7B, MMP14, PAQR7, POLR2H, E2F3, DNMBP, NOSTRIN, TGIF2, WDR77
